long curved interphase microtubules
Schizosaccharomyces pombe, PomBase single-locus phenotype annotations

A physical cellular phenotype observed in the vegetative growth phase of the life cycle in which cells form cytoplasmic microtubules that are longer than normal and are curved, i.e. follow a smooth bend rather than a straight line, during interphase of the mitotic cell cycle.

Identifier: FYPO:0004511
Synonyms: elongated curved interphase microtubules; long curved cytoplasmic microtubules during interphase of mitotic cell cycle; long curved cytoplasmic microtubules during mitotic interphase; long curved interphase cytoplasmic microtubules; long curved interphase microtubules during vegetative growth
Parent terms: is a long cytoplasmic microtubules; is a curved interphase microtubules
Child terms with annotated genes: viable curved vegetative cell with long curved interphase microtubules (1); long interphase microtubules curved around cell end (3); decreased number of elongated microtubule bundles curved around cell end (2)

Genes whose perturbation gives this phenotype (9):
- mto1 (gamma tubulin complex linker Mto1): mto1-9A1 (amino_acid_mutation, Not assayed or wild type, microscopy) PMID:19001497; mto1-9A2 (amino_acid_mutation, Not assayed or wild type, microscopy) PMID:19001497; mto1delta (deletion, microscopy) PMID:19001497; 1 more
- rsp1 (random septum position protein, DNAJ domain protein Rsp1): rsp1+ (wild_type, Overexpression, microscopy) PMID:30427751
- alp4 (gamma tubulin complex GCP2 subunit Alp4): alp4-1891 (unknown, Not assayed or wild type, microscopy) PMID:11080156; alp4-1891 (unknown, Not assayed or wild type, microscopy) PMID:15772152; alp4-1891 (unknown, Not assayed or wild type, microscopy) PMID:15004232; 1 more
- alp16 (gamma tubulin complex GCP6 subunit Alp16): alp16+ (wild_type, Overexpression, microscopy) PMID:12134075; alp16delta (deletion, microscopy) PMID:12134075
- gtb1 (gamma-tubulin): gtb1-93 (amino_acid_mutation, Not assayed or wild type, microscopy) PMID:15280226
- klp6 (kinesin-8 family plus-end directed microtubule motor Klp6): klp6delta (deletion, cell growth assay) PMID:11739790
- klp5 (kinesin-8 family plus-end directed microtubule motor Klp5): klp5delta (deletion, cell growth assay) PMID:11739790
- rgf1 (RhoGEF family guanine nucleotide exchange factor Rgf1): rgf1delta (deletion, microscopy) PMID:39509469
- tea1 (cell end marker Tea1): tea1delta (deletion, microscopy) PMID:39509469

Further genes annotated to more specific terms (3):
- klp8 (kinesin-like protein Klp8)
- amo1 (nuclear rim protein Amo1)
- alp7 (kinetochore-associated protein Alp7)
